right lung middle lobe
Mus musculus, Alliance of Genome Resources curated wild-type expression

Identifier: EMAPA:17997
Parent terms: is a right lung lobe
Child terms with annotated genes: right lung middle lobe lobar bronchus (1); right lung middle lobe bronchiole (1)
Aspect: anatomical structure

Genes expressed here (1):
- Foxa2 (forkhead box A2): (TS21, immunohistochemistry) PMID:9731531

Further genes annotated to more specific terms (2):
Frat1, Acsm1
